Organism: Homo sapiens
Source: miEAA, miRTarBase mature

microRNAs (42):
hsa-miR-1208, hsa-miR-128-3p, hsa-miR-1298-5p, hsa-miR-1304-3p, hsa-miR-144-3p, hsa-miR-15b-3p, hsa-miR-16-1-3p, hsa-miR-2115-3p, hsa-miR-2117, hsa-miR-216a-3p, hsa-miR-26b-3p, hsa-miR-27a-3p, hsa-miR-27b-3p, hsa-miR-342-3p, hsa-miR-3681-3p, hsa-miR-370-5p, hsa-miR-377-3p, hsa-miR-4273, hsa-miR-4287, hsa-miR-4469, hsa-miR-4662a-5p, hsa-miR-4685-3p, hsa-miR-4711-3p, hsa-miR-4713-5p, hsa-miR-4768-5p,
hsa-miR-5091, hsa-miR-5188, hsa-miR-5189-3p, hsa-miR-5193, hsa-miR-5739, hsa-miR-629-3p, hsa-miR-6760-3p, hsa-miR-6817-3p, hsa-miR-6833-3p, hsa-miR-6853-3p, hsa-miR-6867-3p, hsa-miR-6873-3p, hsa-miR-7110-3p, hsa-miR-7113-3p, hsa-miR-7156-5p, hsa-miR-8485, hsa-miR-892a

microRNA set: NEURL1B
